# Intellectual disability, progressive

Organism: Homo sapiens
Source: DisGeNET, all sources
Class: Finding

Score 0.1 to 0.3 (45):
ACOX1, AHSG, ATRX, NKX2-5, CTSD, DDB2, DMPK, ERCC2, ERCC3, ERCC4, ERCC5, GCH1, KCNH1, MECP2, MGAT2, MTRR, NDP, TONSL, PEX1, PTS, SLC16A2, TCF4, TK2, TSHB, UBE3A,
XPA, XPC, KDM5C, OFD1, SUCLA2, AP4M1, SNAP29, SLC9A6, ARHGEF9, KAT6B, RAB3GAP2, NDE1, CC2D1A, SLC35C1, SRD5A3, L2HGDH, WDR81, UROC1, HGSNAT, ARX

UMLS: C1846149
